Set: Clara Cells
Species: Homo sapiens
Database: Enrichr library PanglaoDB Augmented 2021
Set type: marker genes of a cell type
Resource: https://panglaodb.se/

Genes (113):
PRSS8, DUOX1, CEACAM5, PLEKHS1, B3GNT3, STEAP4, CYP2E1, VSIG2, LYPD2, PRR15L, KRT5, DUOXA2, SCGB2A1, TEKT1, AHR, MPZL2, SLC34A2, SLC44A4, CD164L2, PDZK1IP1, GRHL2, AGR2, MMP28, MUC4, CEACAM6,
CAPN8, CYP4B1, SERPINB3, BPIFA1, SYT2, RAB25, TMPRSS4, CDH1, CARM1, MUC20, SACK1E, WFDC6, ALS2CL, TACSTD2, S100A14, FMO2, SCGB1A1, ALDH1A1, SLPI, CYP2B7P, TFF3, GJB4, PRSS22, SCGB3A1, PROM2,
CXCL17, ERN1, FUT3, MUC16, SCNN1A, MS4A8, VWA2, SFTPD, MUC5AC, CAPN13, ST14, RAB3D, FOXM1, SFTPA2, MSMB, BPIFB1, EHF, SLC6A14, ITGB6, SYT8, WFDC2, ITGB4, SMIM22, AGR3, CIMIP1,
TMPRSS2, SDR16C5, ST6GALNAC1, TSPAN1, SFTPC, KRT4, C1orf116, MUC5B, TMEM125, FAM3D, SCNN1B, CYP4F12, DUOXA1, AQP5, SFTPA1, LEPR, CDC50B, ELF3, DUOX2, KLK11, TFCP2L1, CTSE, SCGB3A2, AMY1C, EVPL,
LCN2, SCEL, TRIM29, FXYD3, TMC4, PPL, BICDL2, PIGR, TMC5, MUC1, ATP2C2, ADH7, IRF6
